Organism: Mus musculus
Source: Enrichr library MGI Mammalian Phenotype 2017
Set type: genes associated with a phenotype

Genes (10):
- Col10a1 (collagen, type X, alpha 1)
- Trp53 (transformation related protein 53)
- Lyn (Lyn proto-oncogene, Src family tyrosine kinase)
- Ggt1 (gamma-glutamyltransferase 1)
- Gata1 (GATA binding protein 1)
- Asxl1 (ASXL transcriptional regulator 1)
- Ikzf1 (IKAROS family zinc finger 1)
- Spi1 (Spi-1 proto-oncogene)
- Gstk1 (glutathione S-transferase kappa 1)
- Il10 (interleukin 10)

Set: MP:0008477 decreased spleen red pulp amount
